# wax biosynthetic process

Organism: Gallus gallus
Source: Gene Ontology annotations
Aspect: biological process
Evidence codes: IEA electronic annotation; ISS sequence or structural similarity

The chemical reactions and pathways resulting in the formation of wax, which includes C16 and C18 fatty acids.

Genes annotated directly (1):
- FAR1 (fatty acyl-CoA reductase 1): involved in, IEA; ISS

Identifier: GO:0010025
Synonyms: wax anabolism; wax biosynthesis; wax formation; wax synthesis
Parent terms: is a wax metabolic process; is a fatty acid derivative biosynthetic process
